Organism: Rattus norvegicus
Source: Rat Genome Database disease ontology annotations
Evidence codes: ISO sequence orthology

Genes annotated directly (1):
- Zfhx4 (zinc finger homeobox 4): ISO from ClinVar PMID:25741868

Disease: Congenital Corneal Opacities, Cornea Guttata, and Corectopia
Identifier: DOID:9007700
Synonyms: Corneal Opacities, Congenital, with Cornea Guttata and Corectopia
Parent terms: is a pupil disease; is a corneal dystrophy
